# RNA polymerase I general transcription initiation factor activity

Organism: Candida dubliniensis CD36
Source: Gene Ontology annotations
Aspect: molecular function
Evidence codes: IEA electronic annotation

A general transcription initiation factor activity that contributes to transcription start site selection and transcription initiation of genes transcribed by RNA polymerase I. Factors required for RNA polymerase I transcription initiation include upstream activation factor (UAF), core factor (CF), TATA binding protein (TBP) and RRN3. In all species characterized, RNA polymerase I transcribes a large polycistronic transcript that is processed into several mature rRNAs (3 or 4 depending on the species), including the large subunit rRNA (28S in humans), the small subunit rRNA (18S in humans), as well as one or two additional smaller rRNAs (the 5.8S rRNA in humans). In most species, this large rRNA transcript is the sole product of RNA polymerase I. However there are rare exceptions, such as Trypanosoma brucei, where RNA polymerase I also transcribes certain mRNAs.

Genes annotated directly (1):
- RRN11 (Rrn11p): enables, IEA

Identifier: GO:0001181
Synonyms: general RNA polymerase I transcription factor activity; RNA polymerase I transcription general initiation factor activity
Parent terms: is a general transcription initiation factor activity
